# positive regulation of myotube differentiation

Organism: Homo sapiens
Source: Gene Ontology annotations
Aspect: biological process
Evidence codes: IBA biological aspect of ancestor; IDA direct assay; IEA electronic annotation; IGI genetic interaction; IMP mutant phenotype; ISS sequence or structural similarity

Any process that activates, maintains or increases the frequency, rate or extent of myotube differentiation. Myotube differentiation is the process in which a relatively unspecialized cell acquires specialized features of a myotube cell. Myotubes are multinucleated cells that are formed when proliferating myoblasts exit the cell cycle, differentiate and fuse.

Genes annotated directly (7):
- ATP11A (ATPase phospholipid transporting 11A): involved in, IMP PMID:29799007; IEA
- MAML1 (mastermind like transcriptional coactivator 1): involved in, IGI with UniProtKB:Q6T264 PMID:16510869; IEA
- MMP14 (matrix metallopeptidase 14): involved in, ISS; IEA
- MYOG (myogenin): involved in, ISS; IEA
- PIEZO1 (piezo type mechanosensitive ion channel component 1 (Er blood group)): involved in, IMP PMID:29799007
- RBM24 (RNA binding motif protein 24): involved in, IMP PMID:26844700; IBA
- SMYD1 (SET and MYND domain containing 1): involved in, IDA PMID:19783823

Genes annotated directly: involved in, ISS (5):
MAPK14, MIR1-1, MIR133A1, MIR133B, MIR206

Further genes annotated to more specific terms (2):
- CYP26B1 (cytochrome P450 family 26 subfamily B member 1)
- TBX1 (T-box transcription factor 1)

Identifier: GO:0010831
Parent terms: is a regulation of myotube differentiation; is a positive regulation of striated muscle cell differentiation
Regulates: positively regulates myotube differentiation
Child terms with annotated genes: positive regulation of skeletal muscle fiber differentiation (3)
